Organism: Caenorhabditis elegans
Source: WormBase phenotype annotations

Genes whose perturbation gives this phenotype (10):
- spe-27 (Spermatocyte protein spe-27): (allele) WB:WBVar00088043
- spe-12 (uncharacterized protein): (allele) WB:WBVar00087777
- rrf-3 (RNA-directed RNA polymerase): (allele) WBPaper00002149
- folt-1 (Folate transporter 1): (allele) WBPaper00036214
- rad-8 (Reticulon-4-interacting protein 1, mitochondrial): (allele) WBPaper00000565
- spe-13: (allele) WBPaper00001075
- C06H2.7 (F-box domain-containing protein): (allele) WBPaper00036214
- rpn-12 (26S proteasome non-ATPase regulatory subunit 8): (allele) WBPaper00059515
- spe-9 (Sperm transmembrane protein 9): (allele) WB:WBVar00087760
- uba-1 (E1 ubiquitin-activating enzyme): (allele) WBPaper00032030

Further genes annotated to more specific terms (9):
eri-3, rme-2, fer-6, C17D12.19, fer-1, fer-7, fat-3, mib-1, fat-2

Phenotype: hermaphrodite sperm fertilization defective
Any perturbation that renders hermaphrodite derived sperm incompetent at fertilizing an oocyte.
Identifier: WBPhenotype:0000389
Parent terms: is a hermaphrodite sterile; is a sperm fertility defective
Child terms with annotated genes: spermatozoa retro location defective (11)
